# dicoumarol pharmacodynamics pathway

Organism: Rattus norvegicus
Source: Rat Genome Database Pathway Ontology annotations
Evidence codes: ISO sequence orthology

The pathway of dicoumarol-target interaction and of the biochemical or physiological responses to drug.  Dicoumarol is a naturally occurring anticoagulant that antagonizes the vitamin K dependent clotting pathway. Genetic variations can cause differences in the response of the organism to the drug.

Genes annotated directly: ISO from SMPDB (20):
Fgb, Plat, F2, F13a1, F7, Fga, F8, Klkb1, Vkorc1, F11, Col1a1, Ggcx, F3, F5, Plg, F10, F12, F9, Fgg, F13b

Identifier: PW:0002497
Parent terms: is a dicoumarol drug pathway
